Organism: Rattus norvegicus
Source: Rat Genome Database disease ontology annotations
Evidence codes: ISO sequence orthology

Genes annotated directly (1):
- Scn1b (sodium voltage-gated channel beta subunit 1): ISO from OMIM; ISO from ClinVar PMID:17020904

Disease: familial atrial fibrillation 13
A familial atrial fibrillation that has material basis in heterozygous mutation in the SCN1B gene on chromosome 19q13.11.
Identifier: DOID:0061381
Synonyms: ATFB13
Parent terms: is a familial atrial fibrillation; is a autosomal dominant disease
